microRNA set: Lhx5
Species: Mus musculus
Database: miEAA, miRTarBase mature

microRNAs (7):
- mmu-miR-124-3p
- mmu-miR-3473c
- mmu-miR-692
- mmu-miR-712-5p
- mmu-miR-1901
- mmu-miR-1894-5p
- mmu-miR-337-3p
